negative regulation of very-low-density lipoprotein particle remodeling
Sus scrofa, Gene Ontology annotations

Any process that decreases the rate, frequency or extent of very-low-density lipoprotein particle remodeling. Very-low-density lipoprotein particle remodeling is the acquisition, loss or modification of a protein or lipid within a very-low-density lipoprotein particle, including the hydrolysis of triglyceride by hepatic lipase or lipoprotein lipase and the subsequent loss of free fatty acid.

Identifier: GO:0010903
Synonyms: negative regulation of very-low-density lipoprotein particle remodelling; negative regulation of VLDL remodeling; negative regulation of VLDL remodelling
Parent terms: is a regulation of very-low-density lipoprotein particle remodeling; is a negative regulation of cellular component organization; is a negative regulation of multicellular organismal process
Regulates: negatively regulates very-low-density lipoprotein particle remodeling
Aspect: biological process
Evidence codes: IEA electronic annotation

Genes annotated directly (3):
- ANGPTL4 (angiopoietin like 4): involved in, IEA
- ANGPTL3 (angiopoietin like 3): involved in, IEA
- APOC3 (apolipoprotein C3): involved in, IEA
